Organism: Homo sapiens
Source: Harmonizome dataset JASPAR Predicted Human Transcription Factor Targets 2025
Set type: transcription factor
Association: target gene-transcription factor associations predicted using known transcription factor binding site motifs
Measurement: association by computational motif search

Genes (310):
GET4, TRIM50, FKBP6, TFDP3, ANKRD37, ZNF565, TEX28, GTPBP6, TKTL1, ENO1, TRIM74, CSF2RA, EOLA2, DVL2, MPC1L, POTEH, H4C15, CIART, LAMP1, ATG3, ILF3, CENPP, USP48, PPID, SLC39A13-AS1,
RGS9BP, SACK1F, EIF4A3, RPL22, POTEM, TBC1D3G, TEC, HPS5, SSBP4, PSMB3, PGRMC2, CMC4, PCGF2, AMPD3, MAMDC4, RNASEK, CUTA, CHIC2, STK31, PPIH, CLTRN, RNASEH1, DRAM2, NR4A3, CD300A,
GCC2, ZMYND12, ATP7A, BAX, PGK1, PPP1R3B, NRN1, RNASE1, WDR62, THAP8, H2AC11, ZRANB3, H2BC12, R3HDM1, GZF1, NFIX, PPP1R1B, RASGRF2, CCDC27, H2BC4, SUPT3H, CHORDC1, TMEM204, MAP7D2, CEACAM1,
RHOD, BNC2, ATOH7, RIPK4, LY75-CD302, TSPY10, HRAS, RAB3A, AATF, TFDP1, FAM184B, GNPDA1, HSFX1, FAM178B, DUT-AS1, CRAMP1, ZNF341, LHFPL7, RMDN3, CCDC169-SOHLH2, CD320, ZNF511-PRAP1, CLEC18C, TLE6, NAA40,
TMED4, SOWAHA, PDE8A, MTUS1, MIMS1, GJA3, RNMT, TMEM232, PDK3, CLEC18A, ENTHD1, PNMA6E, UBXN6, LMBR1, ID4, LOC102724560, NAT10, AURKA, KCTD11, STMN1, MACROD1, CA12, FAM156B, YY2, NDUFV3,
EBPL, NADK2, PBX4, ICAM2, NSMCE3, MRPL39, WDR4, WDR45B, MMACHC, MZB1, ERGIC2, DDN, PATZ1, CABP7, NHLRC1, EIF3H, BEND4, MTHFR, FAM47E-STBD1, TIAL1, UBE2V2, CCL20, MTDH, HEXA, CDK5RAP3,
CYCS, H2AC19, FOXRED2, PCDHB16, WASHC2A, WASHC2C, PSME3, PPP1R3C, YTHDC1, FAM216A, CLCN7, KIF22, NPIPA2, CD164, PHRF1, PNPLA8, THAP5, SPG21, WDR89, NEU4, ESCO2, OR9G4, TMA7, DNAJB9, GTF2IRD2B,
PRKCA, TMEM67, SLX1B, SLX1A, ZNF491, CEP120, DCLK3, SEC61G, LRFN4, TRAPPC5, PTEN, DDX18, GIGYF2, ANKRD27, CYTH4, FAM174C, PAIP2, ADAM2, KLHL42, NHS, TBCEL, LIMS3, TBC1D28, EEF1AKMT4-ECE2, GPR19,
BRDT, LPIN2, CD55, RNF227, SOS1, ATXN3, LINC02854, DEFB131A, TEF, EFCAB9, NPIPA6, ATP1B2, PCDHGA8, ZNF613, TBC1D22A, CFAP276, RPL9, SLC22A1, DDX56, HAL, GRIN2B, RASGEF1B, FOXK2, PADI4, INO80,
SPMAP2, RRP12, PGAM4, TBC1D3, TBC1D3B, BOD1, HEMK2, SCO2, GABARAPL1, PICALM, ITGA7, DCPH1, SERPINB8, KHSRP, SIRT1, RMND1, BLOC1S1, KAT5, HNRNPH2, RUVBL1, UBE2Q1, KRTAP13-2, MCM7, RBM27, GIGYF1,
RRAGB, UBAP2, IGF2R, TBC1D30, SYNRG, ATIC, PLD3, NAPSA, GOLGA6L7, H2BC13, NIPA1, PPY, DOP1B, IP6K1, PIP4P1, PPEF1, CPA2, APAF1, IGF2BP3, MAP4K2, BEX2, ZEB2, PRR32, PTGES2, H3-3B,
HSPE1-MOB4, ZNF135, MRPS24, GPCPD1, SMYD3, OLFM2, GOLGA6L2, HERPUD2, HSPE1, H2AC14, H3C7, H2BC14, SERPINA2, EIF5AL1, SIDT2, ABCB8, PHAF1, MAP9, ZBED6, ZC3H11A, NOL8, MRPS21, UTP4, PAGE2B, SDE2,
HOOK3, GNL2, RPL17-C18orf32, PAGE2, TXNL4A, ZNF438, SLC25A31, AGAP3, RGS14, QTGAL

Gene set: HIF1A
hypoxia inducible factor 1, alpha subunit (basic helix-loop-helix transcription factor). This gene encodes the alpha subunit of transcription factor hypoxia-inducible factor-1 (HIF-1), which is a heterodimer composed of an alpha and a beta subunit. HIF-1 functions as a master regulator of cellular and systemic homeostatic response to hypoxia by activating transcription of many genes, including those involved in energy metabolism, angiogenesis, apoptosis, and other genes whose protein products increase oxygen delivery or facilitate metabolic adaptation to hypoxia. HIF-1 thus plays an essential role in embryonic vascularization, tumor angiogenesis and pathophysiology of ischemic disease. Alternatively spliced transcript variants encoding different isoforms have been identified for this gene. [provided by RefSeq, Jul 2011] (NCBI Entrez Gene Database, 3091)
Link: https://ncbi.nlm.nih.gov/gene/3091
